# PD034326

Organism: Homo sapiens
Source: Probes & Drugs

Targets (7):
- ADRA2A (adrenoceptor alpha 2A): biochemical pActivity 7.5
- ADRA2B (adrenoceptor alpha 2B): biochemical pActivity 7.5
- ADRA2C (adrenoceptor alpha 2C): biochemical pActivity 7.5
- CHRM1 (cholinergic receptor muscarinic 1): biochemical pActivity 6.6
- CYP2D6 (cytochrome P450 family 2 subfamily D member 6 (gene/pseudogene)): biochemical pActivity 4.4
- NFKB1 (nuclear factor kappa B subunit 1): biochemical pActivity 4.55
- TAAR1 (trace amine associated receptor 1): cellular pActivity 5.96
